Transcription factor: Hdac3 (histone deacetylase 3)
Species: Mus musculus
Database: TFLink, small-scale evidence

Targets (7):
- Bcl2l1 (BCL2-like 1): chromatin immunoprecipitation assay, inferred by curator [GTRD, TRRUST]; PMID 24675460, 29087512, 27924024
- Cdkn1b (cyclin dependent kinase inhibitor 1B): chromatin immunoprecipitation assay, inferred by curator [GTRD, TRRUST]; PMID 19332113, 29087512, 27924024
- Fos (Fos proto-oncogene, AP-1 transcription factor subunit): chromatin immunoprecipitation assay, inferred by curator [GTRD, TRRUST]; PMID 29087512, 27924024, 23575859
- Jun (Jun proto-oncogene, AP-1 transcription factor subunit): chromatin immunoprecipitation assay, inferred by curator [GTRD, TRRUST]; PMID 17244530, 29087512, 27924024
- Nfkbia (nuclear factor of kappa light polypeptide gene enhancer in B cells inhibitor, alpha): chromatin immunoprecipitation assay, inferred by curator [GTRD, TRRUST]; PMID 15811852, 29087512, 27924024
- Nr4a2 (nuclear receptor subfamily 4, group A, member 2): chromatin immunoprecipitation assay, inferred by curator [GTRD, TRRUST]; PMID 29087512, 27924024, 23575859
- Phlpp1 (PH domain and leucine rich repeat protein phosphatase 1): chromatin immunoprecipitation assay, inferred by curator [GTRD, TRRUST]; PMID 23408427, 29087512, 27924024
